Organism: Homo sapiens
Source: miEAA, GO Annotations indirect mature

microRNAs (706):
hsa-miR-5580-5p, hsa-miR-509-3-5p, hsa-miR-5589-3p, hsa-miR-126-5p, hsa-miR-2682-5p, hsa-miR-5697, hsa-miR-202-3p, hsa-miR-4726-3p, hsa-miR-6834-5p, hsa-miR-3652, hsa-miR-5011-5p, hsa-miR-3609, hsa-miR-4766-3p, hsa-miR-6817-3p, hsa-miR-216a-5p, hsa-miR-6505-5p, hsa-let-7a-3p, hsa-miR-365a-3p, hsa-miR-324-3p, hsa-miR-6770-5p, hsa-miR-6892-3p, hsa-miR-374c-3p, hsa-miR-8064, hsa-miR-6508-3p, hsa-miR-203a-3p,
hsa-miR-4712-3p, hsa-miR-6766-5p, hsa-miR-155-5p, hsa-miR-4537, hsa-miR-4518, hsa-miR-3173-3p, hsa-miR-485-5p, hsa-miR-4684-5p, hsa-miR-3613-3p, hsa-miR-329-3p, hsa-miR-636, hsa-miR-767-5p, hsa-miR-3683, hsa-miR-3666, hsa-miR-6086, hsa-miR-548n, hsa-miR-122-5p, hsa-miR-877-3p, hsa-miR-3155a, hsa-miR-500b-3p, hsa-let-7a-5p, hsa-miR-4722-3p, hsa-miR-216a-3p, hsa-miR-122-3p, hsa-miR-6512-3p,
hsa-miR-205-3p, hsa-miR-4747-5p, hsa-miR-372-3p, hsa-miR-30d-5p, hsa-miR-135a-5p, hsa-miR-3685, hsa-miR-20a-5p, hsa-miR-23c, hsa-miR-936, hsa-miR-6865-5p, hsa-miR-544b, hsa-miR-302e, hsa-miR-183-3p, hsa-miR-6747-3p, hsa-miR-6736-3p, hsa-miR-1273c, hsa-miR-4724-5p, hsa-miR-4659a-3p, hsa-miR-3935, hsa-miR-4726-5p, hsa-miR-6773-3p, hsa-miR-520a-3p, hsa-miR-3940-5p, hsa-miR-4796-3p, hsa-miR-4524b-5p,
hsa-miR-6126, hsa-miR-302f, hsa-miR-6757-3p, hsa-miR-4768-3p, hsa-miR-4793-3p, hsa-miR-128-3p, hsa-miR-6738-3p, hsa-miR-5571-5p, hsa-miR-30b-3p, hsa-miR-1180-3p, hsa-miR-224-3p, hsa-miR-17-3p, hsa-miR-4533, hsa-miR-873-3p, hsa-miR-7703, hsa-miR-6883-5p, hsa-miR-6514-3p, hsa-miR-1247-3p, hsa-miR-21-5p, hsa-miR-320b, hsa-miR-629-5p, hsa-miR-1910-3p, hsa-miR-8060, hsa-miR-1827, hsa-miR-4722-5p,
hsa-miR-3936, hsa-miR-661, hsa-miR-6874-5p, hsa-miR-3927-5p, hsa-miR-605-3p, hsa-miR-548ah-5p, hsa-miR-628-5p, hsa-miR-6845-5p, hsa-miR-4478, hsa-miR-3161, hsa-miR-3132, hsa-miR-2110, hsa-miR-4452, hsa-miR-3924, hsa-miR-7156-3p, hsa-miR-6805-5p, hsa-miR-3622a-3p, hsa-miR-3620-3p, hsa-miR-4692, hsa-miR-544a, hsa-miR-760, hsa-miR-4779, hsa-miR-548au-3p, hsa-miR-3929, hsa-miR-5787,
hsa-miR-23a-3p, hsa-miR-6734-5p, hsa-miR-4649-5p, hsa-miR-4290, hsa-miR-526b-5p, hsa-miR-6504-5p, hsa-miR-4312, hsa-miR-6133, hsa-miR-3158-5p, hsa-miR-125a-3p, hsa-miR-1271-5p, hsa-miR-26b-5p, hsa-miR-4423-5p, hsa-miR-106b-5p, hsa-miR-6778-3p, hsa-miR-5196-5p, hsa-miR-502-3p, hsa-miR-520h, hsa-miR-30c-5p, hsa-miR-548g-3p, hsa-miR-6790-3p, hsa-miR-96-5p, hsa-miR-93-5p, hsa-miR-6848-5p, hsa-miR-196a-3p,
hsa-miR-130a-3p, hsa-miR-6758-3p, hsa-miR-302b-3p, hsa-miR-3198, hsa-miR-4757-5p, hsa-miR-589-5p, hsa-miR-3157-5p, hsa-miR-4668-3p, hsa-miR-5695, hsa-miR-34c-5p, hsa-miR-371b-5p, hsa-miR-186-3p, hsa-miR-4524a-5p, hsa-miR-4667-3p, hsa-miR-8081, hsa-miR-543, hsa-miR-6891-5p, hsa-miR-6885-3p, hsa-miR-548j-3p, hsa-miR-6882-5p, hsa-miR-1285-3p, hsa-miR-4524a-3p, hsa-miR-299-5p, hsa-miR-548e-3p, hsa-let-7d-5p,
hsa-miR-505-3p, hsa-miR-6130, hsa-miR-612, hsa-miR-154-5p, hsa-miR-603, hsa-miR-34b-5p, hsa-miR-423-5p, hsa-miR-6864-3p, hsa-miR-371a-5p, hsa-miR-340-3p, hsa-miR-6878-3p, hsa-miR-298, hsa-miR-127-5p, hsa-miR-548f-3p, hsa-miR-4262, hsa-miR-6797-5p, hsa-miR-6504-3p, hsa-miR-103a-3p, hsa-miR-4701-5p, hsa-miR-6501-5p, hsa-miR-4284, hsa-miR-4695-3p, hsa-miR-3190-5p, hsa-miR-1301-3p, hsa-miR-4501,
hsa-miR-367-3p, hsa-miR-6806-5p, hsa-miR-145-5p, hsa-miR-887-3p, hsa-miR-744-5p, hsa-miR-6728-5p, hsa-miR-92a-3p, hsa-miR-577, hsa-miR-652-3p, hsa-miR-558, hsa-miR-6809-3p, hsa-miR-6769b-5p, hsa-miR-3689d, hsa-miR-7153-5p, hsa-miR-6808-5p, hsa-miR-764, hsa-miR-4680-5p, hsa-miR-7158-5p, hsa-miR-4433a-3p, hsa-miR-6791-3p, hsa-miR-223-3p, hsa-miR-1289, hsa-miR-302a-3p, hsa-miR-223-5p, hsa-miR-381-3p,
hsa-miR-1281, hsa-miR-4295, hsa-miR-20b-5p, hsa-miR-362-3p, hsa-miR-4766-5p, hsa-miR-378j, hsa-miR-6511a-5p, hsa-miR-4782-5p, hsa-miR-1267, hsa-miR-3922-3p, hsa-miR-548ah-3p, hsa-miR-4486, hsa-miR-5690, hsa-miR-450a-1-3p, hsa-miR-4514, hsa-miR-33b-5p, hsa-miR-6515-3p, hsa-miR-6860, hsa-miR-181b-5p, hsa-miR-511-3p, hsa-miR-6715b-3p, hsa-miR-520d-3p, hsa-miR-526b-3p, hsa-miR-4304, hsa-miR-4752,
hsa-miR-454-3p, hsa-miR-3157-3p, hsa-miR-5589-5p, hsa-miR-31-5p, hsa-miR-124-3p, hsa-miR-6869-5p, hsa-miR-182-5p, hsa-miR-4455, hsa-miR-6842-3p, hsa-miR-4770, hsa-miR-6890-3p, hsa-miR-6129, hsa-miR-665, hsa-miR-197-3p, hsa-miR-4418, hsa-miR-5587-5p, hsa-miR-548ae-3p, hsa-miR-548aq-3p, hsa-miR-3187-5p, hsa-let-7e-5p, hsa-miR-3184-5p, hsa-miR-6785-5p, hsa-miR-3919, hsa-miR-192-5p, hsa-miR-1293,
hsa-miR-4755-3p, hsa-miR-758-5p, hsa-miR-6764-5p, hsa-miR-5186, hsa-miR-7160-5p, hsa-miR-302d-3p, hsa-miR-301b-3p, hsa-miR-6876-5p, hsa-miR-6516-5p, hsa-miR-5195-3p, hsa-miR-106a-3p, hsa-miR-625-5p, hsa-miR-6127, hsa-miR-378a-5p, hsa-miR-1915-3p, hsa-miR-5001-5p, hsa-miR-548a-3p, hsa-miR-1234-3p, hsa-let-7b-5p, hsa-miR-6815-5p, hsa-miR-1206, hsa-miR-640, hsa-miR-143-3p, hsa-miR-4505, hsa-miR-16-5p,
hsa-miR-4795-3p, hsa-miR-3153, hsa-miR-320a-3p, hsa-miR-384, hsa-miR-23a-5p, hsa-miR-599, hsa-miR-1236-3p, hsa-miR-646, hsa-miR-6810-5p, hsa-miR-548v, hsa-miR-7851-3p, hsa-miR-4789-5p, hsa-miR-5693, hsa-miR-374a-5p, hsa-miR-4708-5p, hsa-miR-6088, hsa-miR-4797-5p, hsa-miR-6740-3p, hsa-miR-509-5p, hsa-miR-187-5p, hsa-miR-9-5p, hsa-miR-181d-5p, hsa-miR-522-3p, hsa-miR-148b-3p, hsa-miR-1266-5p,
hsa-miR-6779-5p, hsa-miR-10a-5p, hsa-miR-940, hsa-miR-302c-3p, hsa-miR-4635, hsa-miR-4633-3p, hsa-miR-4267, hsa-miR-939-3p, hsa-miR-143-5p, hsa-miR-1304-3p, hsa-miR-584-5p, hsa-miR-520e-3p, hsa-miR-4507, hsa-miR-1323, hsa-miR-130b-3p, hsa-miR-6727-3p, hsa-miR-361-5p, hsa-miR-649, hsa-miR-6853-3p, hsa-miR-1249-5p, hsa-miR-574-5p, hsa-miR-520c-3p, hsa-miR-204-5p, hsa-miR-6884-5p, hsa-miR-4530,
hsa-miR-6739-5p, hsa-miR-4311, hsa-miR-5586-3p, hsa-miR-6804-5p, hsa-miR-30a-5p, hsa-miR-588, hsa-miR-6856-5p, hsa-miR-152-3p, hsa-miR-2115-3p, hsa-miR-363-3p, hsa-miR-4510, hsa-miR-766-3p, hsa-miR-103a-2-5p, hsa-miR-3192-5p, hsa-miR-656-5p, hsa-miR-135b-5p, hsa-miR-6720-5p, hsa-miR-5584-3p, hsa-miR-451a, hsa-miR-4252, hsa-miR-8057, hsa-miR-519d-3p, hsa-miR-183-5p, hsa-miR-6500-5p, hsa-miR-6839-3p,
hsa-miR-3664-3p, hsa-miR-4269, hsa-miR-4756-3p, hsa-miR-6134, hsa-miR-6758-5p, hsa-miR-6744-3p, hsa-miR-4257, hsa-miR-7161-5p, hsa-miR-6731-3p, hsa-miR-548o-3p, hsa-miR-339-5p, hsa-miR-4639-3p, hsa-miR-590-3p, hsa-miR-6819-3p, hsa-miR-942-5p, hsa-miR-1205, hsa-miR-6833-3p, hsa-miR-4279, hsa-miR-4694-3p, hsa-let-7a-2-3p, hsa-miR-6846-5p, hsa-miR-3176, hsa-miR-4762-5p, hsa-miR-6854-5p, hsa-miR-5001-3p,
hsa-miR-548p, hsa-miR-1184, hsa-miR-548aj-3p, hsa-miR-7-5p, hsa-miR-548x-3p, hsa-miR-106a-5p, hsa-miR-6827-3p, hsa-miR-3175, hsa-miR-150-5p, hsa-miR-6794-3p, hsa-miR-501-3p, hsa-miR-6812-3p, hsa-miR-509-3p, hsa-miR-7158-3p, hsa-miR-7107-5p, hsa-miR-4668-5p, hsa-miR-483-3p, hsa-miR-4764-3p, hsa-miR-1229-5p, hsa-miR-23b-3p, hsa-miR-6825-5p, hsa-miR-409-3p, hsa-miR-3940-3p, hsa-miR-6769a-5p, hsa-miR-6857-5p,
hsa-miR-6729-5p, hsa-miR-615-3p, hsa-miR-3115, hsa-miR-153-5p, hsa-miR-4709-5p, hsa-miR-32-5p, hsa-miR-367-5p, hsa-miR-6881-3p, hsa-miR-92b-3p, hsa-miR-520b-3p, hsa-miR-155-3p, hsa-miR-548l, hsa-miR-375-3p, hsa-miR-149-5p, hsa-miR-3122, hsa-miR-450b-3p, hsa-miR-4778-3p, hsa-miR-3665, hsa-miR-3934-5p, hsa-miR-4487, hsa-miR-4742-5p, hsa-miR-4294, hsa-miR-4772-3p, hsa-miR-548t-5p, hsa-miR-4768-5p,
hsa-miR-6873-5p, hsa-miR-4263, hsa-miR-4745-5p, hsa-let-7f-5p, hsa-miR-410-3p, hsa-miR-139-5p, hsa-miR-3064-5p, hsa-miR-5706, hsa-miR-105-5p, hsa-miR-20a-3p, hsa-miR-5692a, hsa-miR-4775, hsa-miR-3125, hsa-miR-4659b-3p, hsa-miR-26a-5p, hsa-miR-504-3p, hsa-miR-146b-5p, hsa-miR-6856-3p, hsa-miR-449c-5p, hsa-miR-548u, hsa-miR-503-5p, hsa-miR-15a-5p, hsa-miR-302a-5p, hsa-miR-1470, hsa-miR-6802-5p,
hsa-miR-203b-3p, hsa-miR-16-2-3p, hsa-miR-4728-5p, hsa-miR-185-3p, hsa-miR-497-5p, hsa-miR-1226-5p, hsa-miR-4458, hsa-miR-4483, hsa-miR-3922-5p, hsa-miR-3123, hsa-miR-195-3p, hsa-miR-874-3p, hsa-miR-3672, hsa-miR-5189-5p, hsa-miR-8086, hsa-miR-548az-3p, hsa-miR-498-5p, hsa-miR-148a-3p, hsa-miR-3159, hsa-miR-1468-3p, hsa-miR-4500, hsa-miR-3664-5p, hsa-miR-449a, hsa-miR-6851-5p, hsa-miR-3916,
hsa-miR-3913-5p, hsa-miR-4328, hsa-miR-5007-3p, hsa-miR-4696, hsa-miR-3143, hsa-miR-18b-3p, hsa-miR-627-3p, hsa-miR-6499-3p, hsa-let-7i-5p, hsa-miR-9-3p, hsa-miR-138-5p, hsa-miR-3120-3p, hsa-miR-4649-3p, hsa-miR-3649, hsa-miR-548s, hsa-miR-6877-3p, hsa-miR-484, hsa-miR-4435, hsa-miR-6839-5p, hsa-miR-301a-3p, hsa-miR-218-5p, hsa-let-7g-3p, hsa-miR-4534, hsa-miR-4714-5p, hsa-miR-1297,
hsa-miR-4640-5p, hsa-miR-148a-5p, hsa-miR-6840-3p, hsa-miR-130a-5p, hsa-miR-6513-5p, hsa-miR-6832-5p, hsa-miR-9500, hsa-miR-19a-3p, hsa-miR-3650, hsa-miR-5580-3p, hsa-miR-149-3p, hsa-miR-4325, hsa-miR-4465, hsa-miR-548c-3p, hsa-let-7g-5p, hsa-miR-6849-3p, hsa-miR-101-5p, hsa-miR-875-3p, hsa-miR-24-3p, hsa-miR-4481, hsa-miR-744-3p, hsa-miR-1299, hsa-miR-1228-3p, hsa-miR-212-5p, hsa-miR-5698,
hsa-miR-6796-3p, hsa-miR-19b-3p, hsa-miR-3187-3p, hsa-miR-433-3p, hsa-miR-4492, hsa-miR-454-5p, hsa-miR-769-3p, hsa-miR-6880-5p, hsa-miR-562, hsa-miR-4493, hsa-miR-342-3p, hsa-miR-6787-3p, hsa-miR-578, hsa-miR-512-3p, hsa-miR-6872-3p, hsa-miR-346, hsa-miR-181a-5p, hsa-miR-215-5p, hsa-miR-296-3p, hsa-miR-4498, hsa-let-7f-1-3p, hsa-miR-4309, hsa-miR-98-3p, hsa-miR-34a-5p, hsa-miR-4476,
hsa-miR-4678, hsa-miR-3658, hsa-miR-4670-3p, hsa-miR-6790-5p, hsa-miR-22-5p, hsa-miR-424-5p, hsa-miR-181c-5p, hsa-miR-129-5p, hsa-miR-15b-5p, hsa-miR-197-5p, hsa-miR-6745, hsa-miR-373-5p, hsa-miR-335-5p, hsa-miR-6806-3p, hsa-miR-6821-3p, hsa-miR-22-3p, hsa-miR-6833-5p, hsa-miR-136-5p, hsa-miR-8485, hsa-miR-6715b-5p, hsa-miR-1238-5p, hsa-miR-331-5p, hsa-miR-25-3p, hsa-miR-1276, hsa-miR-6847-5p,
hsa-miR-3135b, hsa-miR-33a-5p, hsa-miR-6861-3p, hsa-miR-146a-5p, hsa-miR-195-5p, hsa-miR-5197-5p, hsa-miR-6894-3p, hsa-miR-3160-3p, hsa-miR-6756-5p, hsa-miR-98-5p, hsa-miR-548az-5p, hsa-miR-338-3p, hsa-miR-363-5p, hsa-miR-3142, hsa-miR-6748-5p, hsa-miR-6859-5p, hsa-miR-372-5p, hsa-miR-4731-5p, hsa-miR-6799-5p, hsa-miR-6762-5p, hsa-miR-377-5p, hsa-miR-3689b-3p, hsa-miR-146a-3p, hsa-miR-6514-5p, hsa-miR-3117-5p,
hsa-miR-6879-3p, hsa-miR-450a-5p, hsa-miR-4638-5p, hsa-miR-5089-5p, hsa-miR-6780a-5p, hsa-miR-4451, hsa-miR-5047, hsa-miR-5582-5p, hsa-miR-455-3p, hsa-miR-548ar-3p, hsa-miR-7106-5p, hsa-miR-582-5p, hsa-miR-6128, hsa-miR-7151-3p, hsa-miR-619-3p, hsa-miR-152-5p, hsa-miR-8082, hsa-miR-3689c, hsa-miR-616-5p, hsa-miR-1277-5p, hsa-let-7b-3p, hsa-miR-5197-3p, hsa-miR-1225-5p, hsa-miR-548am-3p, hsa-miR-300,
hsa-miR-6829-3p, hsa-miR-1976, hsa-miR-1307-3p, hsa-miR-516b-5p, hsa-miR-17-5p, hsa-miR-6822-3p, hsa-miR-26b-3p, hsa-miR-519d-5p, hsa-miR-186-5p, hsa-miR-6722-5p, hsa-miR-4658, hsa-miR-1292-5p, hsa-miR-4430, hsa-miR-140-3p, hsa-miR-3160-5p, hsa-miR-3681-3p, hsa-miR-107, hsa-miR-450a-2-3p, hsa-miR-3622b-3p, hsa-miR-6893-5p, hsa-let-7c-5p, hsa-miR-139-3p, hsa-miR-3119, hsa-miR-10b-5p, hsa-miR-576-5p,
hsa-miR-3691-3p, hsa-miR-449b-5p, hsa-miR-3155b, hsa-miR-7847-3p, hsa-miR-4660, hsa-miR-3941, hsa-miR-3925-5p, hsa-miR-519e-5p, hsa-miR-3689a-3p, hsa-miR-762, hsa-miR-6733-5p, hsa-miR-142-3p, hsa-miR-508-5p, hsa-miR-3928-5p, hsa-miR-6792-5p, hsa-miR-190a-3p, hsa-miR-4758-5p, hsa-miR-1-3p, hsa-miR-4277, hsa-miR-515-5p, hsa-miR-6867-5p, hsa-miR-6836-3p, hsa-miR-7150, hsa-miR-6838-5p, hsa-miR-520g-3p,
hsa-miR-1245b-5p, hsa-miR-218-2-3p, hsa-miR-373-3p, hsa-miR-887-5p, hsa-miR-1273h-5p, hsa-miR-124-5p

microRNA set: defense response to Gram-positive bacterium (GO:0050830)
